Phenotype: EMG: axonal abnormality
Species: Homo sapiens
Database: Human Phenotype Ontology gene annotations
Description: Electromyographic (EMG) findings characteristic of axonal neuropathy, with normal or slightly decreased nerve conduction velocities, normal or slightly prolonged distal latencies, but significantly reduced motor potentials and sensory amplitudes. There may be spontaneous activity upon needle EMG studies, such as increased insertional activity, positive sharp waves, and fibrillation potentials.
Identifier: HP:0003482
Parent terms: is a EMG abnormality
Child terms with annotated genes: EMG: positive sharp waves (10)

Genes with this phenotype in their diseases (6):
- ANO5 (anoctamin 5): Anoctamin-5-related limb-girdle muscular dystrophy R12 (ORPHA:206549, frequent)
- ATP13A2 (ATPase cation transporting 13A2): Autosomal recessive spastic paraplegia type 78 (ORPHA:513436, very frequent)
- CYP27A1 (cytochrome P450 family 27 subfamily A member 1): cerebrotendinous xanthomatosis (OMIM:213700)
- LMNA (lamin A/C): Charcot-Marie-Tooth disease type 2B1 (ORPHA:98856, very frequent)
- PDK3 (pyruvate dehydrogenase kinase 3): X-linked Charcot-Marie-Tooth disease type 6 (ORPHA:352675, very frequent)
- SPG11 (SPG11 vesicle trafficking associated, spatacsin): Autosomal recessive spastic paraplegia type 11 (ORPHA:2822, frequent)

Further genes annotated to more specific terms (10):
ANXA11, GNE, OPTN, SGCG, NR4A2, ELFN1, DNM2, TFG, SETX, MTMR14
